Organism: Homo sapiens
Source: Human Phenotype Ontology gene annotations

Genes with this phenotype in their diseases (4):
- COL7A1 (collagen type VII alpha 1 chain): Autosomal recessive generalized dystrophic epidermolysis bullosa, severe form (ORPHA:79408, occasional)
- CYP7B1 (cytochrome P450 family 7 subfamily B member 1): Congenital bile acid synthesis defect type 3 (ORPHA:79302, frequent)
- MMP1 (matrix metallopeptidase 1): Autosomal recessive generalized dystrophic epidermolysis bullosa, severe form (ORPHA:79408, occasional)
- SAR1B (secretion associated Ras related GTPase 1B): Chylomicron retention disease (ORPHA:71, frequent)

Further genes annotated to more specific terms (4):
AMN, CBLIF, CUBN, SLC46A1

Phenotype: Abnormality of vitamin metabolism
An anomaly in the metabolism of a vitamin.
Identifier: HP:0100508
Parent terms: is a Abnormal metabolism
Child terms with annotated genes: Malabsorption of Vitamin B12 (3); Impaired folate absorption (1)
